# megasporocyte nucleus

Organism: Homo sapiens
Source: Gene Ontology annotations
Aspect: cellular component
Evidence codes: IDA direct assay

The nucleus of a megasporocyte, a diploid cell that undergoes meiosis to produce four megaspores, and its descendents.

Genes annotated directly (2):
- ZFP64 (ZFP64 zinc finger protein): located in, IDA PMID:27353377
- ZNF70 (zinc finger protein 70): located in, IDA PMID:27353377

Identifier: GO:0043076
Synonyms: megaspore mother cell nucleus
Parent terms: is a nucleus
